MEIS2 (Meis homeobox 2)
Homo sapiens, ChEA3, Enrichr query co-occurrence library

Content: the 300 genes that most often appear with the factor in gene lists submitted for enrichment analysis

Co-occurring genes (298):
MEIS1, NFIB, EGR1, PXDN, PBX1, NR2F2, IGFBP5, BHLHE40, SERPINB8, NCOA3, DDR2, DPYSL2, RUNX1T1, FOS, DLEC1, ZEB2, VCAN, MEF2C, EFNB2, NFIA, PTN, LRIG1, NRP1, NR2F1, PCDH7,
CADM1, PLPP3, EPHA4, RGS2, SGK1, TCF7L2, ID2, AKAP12, VIM, ROBO1, ID3, LPAR1, KLF4, TGFBR3, CXCL12, GJA1, EFEMP1, PDGFRA, JUN, CDH2, FLRT3, DUSP6, CCN1, CCN2, ZFHX3,
TNC, CDH11, EBF1, FLRT2, ID4, CELF2, TIMP3, FN1, AURKB, PALLD, DPYSL3, SULF1, SOX9, SOX11, SFRP1, ID1, IGFBP3, EDNRB, TXNIP, SLIT2, TGFB2, ALCAM, SOX4, NCAM1, RND3,
THBS1, BCL11A, GAS1, CAV1, TPM1, WNT5A, FOXP1, COL4A1, MAP1B, PBX3, CYP1B1, ITM2C, EFNA5, DCLK1, COL4A2, COL3A1, PRNP, HHAT, NAV2, COL1A1, ATP1B1, JAG1, CCND2, SOCS2, ZBTB20,
MPPED2, SEMA3C, PTP4A3, RARB, MN1, MLF2, DDIT4, ZFHX4, CLU, ANXA1, HOOK2, SERPINE2, ADAMTS1, DCN, ETV1, NTRK2, ADM, FOXC1, CCND1, TEAD1, MECOM, NELL2, SULF2, CALD1, MEST,
MYLK, PLXNA2, LIMCH1, MYH10, ENC1, PRICKLE1, PLK2, DUSP12, ACTA2, CAMK2N1, PLAGL1, TGFBI, FGFR2, CXCL10, CDKN1A, ADGRL2, RBMS3, ENPP2, PDGFC, KLF6, COL5A2, ATF3, NR4A2, CACNA1A, ARID5B,
PCDHB16, FSTL1, TENM4, SPARC, FBN1, AUTS2, KIT, IGFBP7, PHLDA1, GATD3, HEY1, SMIM29, NREP, CDK6, PIK3R1, BMP2, KCTD12, CCDC80, COLEC11, HOOK1, GLI3, EPAS1, SORBS2, TRIM2, DACH1,
LTBP1, MARCKS, PXMP2, TRPS1, FHL2, LAMC1, GUCY1A1, PDZRN3, IGFBP2, SEMA6D, MYCBP2, PAX6, PRSS23, MAFB, WLS, CPE, FBN2, DST, ANK2, SLC1A3, ANK3, ZFP36L1, SNAI2, COL1A2, MRTFA,
SPRY1, FGFR1, ZEB1, CTDSP2, LEF1, SPRY2, RGL1, TINAGL1, PLPPR3, KITLG, MME, NEDD9, ETS1, ZBTB16, CELSR1, AHNAK, IRS1, SOX2, COL5A1, OSER1, STMN2, TRIB2, ARL4C, GSN, ABCA1,
ITPR1, HTRA1, CKB, RUNX1, TSC22D1, ROBO2, NNAT, DDAH1, CDH13, TFPI, LIFR, FAT1, LDB2, ACKR3, LHFPL6, BCL11B, RGS4, EMP1, TLE4, PTGS2, VSIG2, NUAK1, FAT4, CADPS2, PRKCSH,
LGALS1, TNS1, PTPRD, FERMT2, GLIS3, CXCR4, CD44, TSHZ2, COL12A1, LAMB1, NR3C1, CSRP2, RHOBTB3, PCDH17, ZFPM2, CDKN1C, SEMA6A, FST, BTG2, SEMA3A, SATB1, ATP2B4, ARID4A, PCDH9, DAB2,
POSTN, IRS2, DKK3, CRYAB, ZMIZ1, NCALD, CACNA2D1, BACH2, TAGLN, DLK1, METAP2, FZD7, VCAM1, SLIT1, SMARCA2, IGFBP4, PRRX1, PCDH18, GHR, IRX3, BTG1, CNTN1, GPM6A
